Organism: Homo sapiens
Source: Enrichr library Rummagene transcription factors
Set type: gene sets mined from supplementary tables of open-access papers
Resource: https://rummagene.com/

Genes (228):
ADAM10, ADRB2, AHR, ALOX5, AQP3, BATF, BCL11B, BCL2A1, BPIFA1, C3AR1, C5, C5AR1, C5AR2, CARMIL2, CBX5, CCL11, CCL13, CCL18, CCL24, CCL26, CCL3, CCL3L1, CCL3L3, CCL8, CCR3,
CCR5, CCR6, CCR8, CD14, CD200R1, CD200R1L, CD274, CD300A, CD5, CD86, CDH26, CFAP298, CFAP300, CFTR, CHD1, CHIA, CHRNA1, CLEC1A, CLEC7A, CNR1, CNR2, COX4I2, CPN1, CRLF2, CX3CR1,
CXCL11, CXCL16, DNAAF11, DNAAF19, DNAAF5, DNAH1, DNAH11, DNAI1, DNAI2, DNAL1, DRC2, EDA, EDARADD, FABP4, FCER1A, FCER1G, FCER2, FCGR2A, FCGR2B, FCGR2C, FGF12, FLG2, FOXJ1, FOXP3, GAB2,
GAB3, GAB4, GABRA2, GABRB2, GAD1, GAD2, GCH1, GSTM1, GSTM5, GSTP1, HAVCR1, HAVCR2, HLA-DQB1, HLA-DQB2, HLA-DRB1, HLA-DRB3, HLA-DRB4, HLA-DRB5, HNMT, HRH1, HYDIN, ICOSLG, IDO1, IKBKG, IL10,
IL12RB1, IL13, IL17A, IL1B, IL1RAP, IL21, IL21R, IL23A, IL25, IL3, IL31, IL33, IL33R, IL3RA, IL4R, IL6, IL6R, IL9, IRAK3, ITGB2, KMT2A, LAIR1, LAIR2, LEP, LGALS3,
LRBA, LY96, LYN, MCIDAS, MIF, MMP2, MMP9, MS4A2, NEUROG3, NGF, NINJ1, NLRP1, NMUR1, NPSR1, ODAD2, ODAD3, ODAD4, P2RY6, PAG1, PDCD1, PDCD1LG2, PDE4D, PF4, PF4V1, PGM3,
PHF11, PIK3CD, PIN1, PLA2G7, PLCG2, PRG2, PRKCQ, PTGDR, PTGDR2, PTGER3, PTGS1, PTGS2, PTPN6, RAG1, RAG2, RORC, RSPH1, RSPH4A, RSPH9, SCGB1A1, SCGB3A2, SELP, SERPINB3, SERPINB4, SIK3,
SLC37A4, SOCS3, SPAG1, SPI1, SPINK5, SPRED1, SPRR2A, SPRR2B, SPRR2D, SPRR2E, SPRR2F, SPRR2G, STARD7, STAT6, STIM1, SUV39H1, TAS2R10, TAS2R14, TAS2R19, TAS2R20, TAS2R30, TAS2R31, TAS2R33, TAS2R36, TAS2R43,
TAS2R45, TAS2R46, TAS2R50, TBX21, TGFB1, TGFBR1, TLR4, TNC, TNF, TNFRSF18, TNFRSF25, TNFRSF4, TNFSF10, TNFSF11, TNFSF15, TNFSF18, TNIP1, TPSAB1, TPSB2, TPT1, TPT1P8, TRAF3IP2, TSLP, TTC12, USP38,
VDR, WAS, ZMYND10

Gene list: PMC9396374-Table 4.XLSX-AR Related Genes From OMIM-gene Symbol AR
Study: PMC9396374
